# GOBP_CELLULAR_RESPONSE_TO_OXYGEN_LEVELS

Organism: Homo sapiens
Source: MSigDB 2026.2.Hs, GO biological process

cellular response to oxygen levels

Members (172):
ACAA2, ADAM8, ADO, AIFM1, AJUBA, AK4, ANGPT4, ANKRD1, AQP1, AQP3, ARNT, ATF2, ATF4, ATG7, ATP6AP1, ATP6V0A2, ATP6V0D1, ATP6V1A, ATP6V1G1, BAD, BBC3, BECN1, BMP7, BNIP3, BNIP3L,
CA3, CASR, CAV1, CBL, CBS, CCNA2, CCNB1, CCND1, CFLAR, CHCHD2, CITED2, CLCA1, COXFA4L2, CPEB1, CPEB2, CPEB4, CYBB, DDAH1, DDR2, DNMT3A, DRAM1, DRD2, E2F1, EDN1, EEF2K,
EGLN1, EGLN2, EGLN3, ENDOG, ENO1, ENSG00000274276, EPAS1, EPHA4, ERO1A, FABP1, FAM162A, FAS, FGFR2, FMN2, FOS, FOXO1, GATA6, GRM5, HIF1A, HILPDA, HIPK2, HP1BP3, HSP90AA1, HYOU1, INHBA,
IRAK1, JUND, KCND2, KCNK2, KCNK3, LCN2, LMNA, LPAR1, MAP1LC3A, MAP2K1, MAP3K7, MDM2, MDM4, MGARP, MIR106B, MIR140, MIR145, MIR146A, MIR17, MIR20A, MIR21, MIR210, MIR214, MIR34A, MIR448,
MLST8, MPL, MSTN, MT3, MTOR, MYC, NDRG1, NDUFS2, NFE2L2, NGB, NKX3-1, NOL3, NONO, NOP53, NOTCH1, NPEPPS, OPRD1, P4HB, PDK1, PDK3, PGK1, PICK1, PIK3CB, PIN1, PINK1,
PMAIP1, POU4F2, PPARG, PRKAA1, PTGIS, PTGS2, PTPN1, RGCC, ROCK2, RORA, RPTOR, RTN4, RWDD3, S100B, SCN2A, SFRP1, SIRT1, SIRT2, SIRT4, SLC29A1, SLC2A4, SLC8A3, SLC9A1, STAT3, STC1,
STC2, STUB1, SUV39H1, SUV39H2, TBL2, TERT, TGFB1, TIGAR, TMBIM6, TP53, TREM2, TSC1, TWIST1, UBQLN1, UCK2, UCN3, USP19, VEGFA, VHL, VMA12, VMA22, ZFP36L1

Exact source: GO:0071453
